Factor: U2AF1 (U2 small nuclear RNA auxiliary factor 1) (part 3 of 4)
Species: Homo sapiens
Database: GTRD 20.06
Method: at least one ChIP-seq meta-cluster of the factor in the promoter, -1000 to +100 bp from the transcription start site

Bound genes, continued:
IDS IDUA IER2 IER3IP1 IER5 IER5L IFI27L1 IFI30 IFI35 IFI6 IFIT5 IFITM3 IFNAR1 IFNAR2 IFNGR1 IFRD1 IFRD2 IFT122 IFT140 IFT22 IFT25 IFT38 IFT46 IFT52 IFT54
IFT56 IFT57 IFT70A IFT80 IFTAP IGF2BP1 IGF2BP2 IGF2BP3 IGF2R IGFALS IGFBP3 IGFBP6 IGFL4 IGHMBP2 IGKV6D-41 IGLV1-51 IGLV5-48 IGLV6-57 IGLV9-49 IGLVV-66 IGSF9 IK IKBIP IKZF1 IKZF2
IKZF3 IKZF4 IL10RB IL11RA IL15RA IL17RA IL17RB IL17RC IL17RD IL17RE IL18R1 IL1R1 IL1RAP IL23A IL32 IL34 IL4R IL5RA IL6R IL6ST IL6ST-DT IL7 ILDR1 ILF2 ILF3
ILF3-DT ILK ILKAP ILRUN ILRUN-AS1 IMMP1L IMMP2L IMMT IMP3 IMP4 IMPA1 IMPA2 IMPACT IMPDH1 IMPDH2 INAFM1 INAVA INF2 ING1 ING2 ING2-DT ING3 ING4 ING5 INHA
INHBE INKA1 INKA2 INKA2-AS1 INMT INMT-MINDY4 INO80 INO80B INO80B-WBP1 INO80C INO80D INO80E INPP1 INPP5B INPP5D INPP5F INPP5K INPPL1 INSIG1 INSIG1-DT INSR INTS1 INTS10 INTS11 INTS12
INTS13 INTS14 INTS2 INTS3 INTS5 INTS6 INTS6-AS1 INTS7 INTS8 INTS9 INVS IP6K1 IP6K2 IPMK IPO11 IPO13 IPO4 IPO5 IPO7 IPO9 IPO9-AS1 IPPK IQANK1 IQCB1 IQCE
IQCH IQCH-AS1 IQCK IQCN IQGAP1 IQGAP2 IQGAP3 IQSEC1 IQUB IRAG1-AS1 IRAK1 IRAK2 IRAK4 IREB2 IRF1 IRF2 IRF2-DT IRF2BP1 IRF2BP2 IRF2BPL IRF3 IRF7 IRF9 IRGQ IRS1
IRX3 ISCA1 ISCU ISG15 ISG20 ISG20L2 ISL2 ISLR2 ISM1 ISOC1 ISOC2 IST1 ISY1 ISY1-RAB43 ISYNA1 ITCH ITFG1 ITFG2 ITFG2-AS1 ITGA1 ITGA10 ITGA2 ITGA2B ITGA3 ITGA6
ITGA7 ITGA9-AS1 ITGAE ITGAL ITGAV ITGB1 ITGB1-DT ITGB1BP1 ITGB1BP2 ITGB2 ITGB3BP ITGB4 ITGB5 ITGB7 ITGB8 ITIH2 ITIH3 ITIH4 ITK ITM2B ITM2C ITPA ITPKA ITPKC ITPR1
ITPR1-DT ITPR2 ITPRID2 ITPRIP ITPRIPL1 ITSN1 ITSN2 IVNS1ABP IWS1 IZUMO4 JADE1 JADE2 JAG1 JAG2 JAGN1 JAK2 JAK3 JARID2 JARID2-AS1 JKAMP JMJD1C JMJD1C-AS1 JMJD4 JMJD6 JMJD8
JMY JOSD1 JOSD2 JPT1 JPT2 JPX JRK JRKL JSRP1 JTB JTB-DT JUN JUNB JUP KALRN KANK1 KANK2 KANK4 KANSL1 KANSL1-AS1 KANSL1L KANSL2 KANSL3 KANTR KARS1
KAT14 KAT2B KAT5 KAT6A KAT6B KAT8 KATNB1 KATNBL1 KAZALD1 KAZALD1-DT KBTBD2 KBTBD3 KBTBD4 KBTBD6 KBTBD6-DT KBTBD8 KCMF1 KCNAB2 KCNB1 KCNC3 KCNG3 KCNH1 KCNH2 KCNH6 KCNIP2
KCNIP3 KCNJ10 KCNJ11 KCNK5 KCNMB4 KCNQ1OT1 KCNQ2 KCNQ4 KCNS2 KCTD10 KCTD11 KCTD13 KCTD14 KCTD15 KCTD16 KCTD18 KCTD19 KCTD2 KCTD20 KCTD21 KCTD21-AS1 KCTD3 KCTD5 KCTD6 KCTD7
KCTD8 KCTD9 KDELR1 KDELR2 KDELR3 KDM1A KDM2A KDM2B KDM3A KDM3B KDM4A KDM4B KDM4C KDM4D KDM5B KDM5C KDM5D KDM6A KDM6B KDM7A KDM7A-DT KDM8 KDSR KEAP1 KGD4
KHDC4 KHDRBS1 KHDRBS3 KHK KHNYN KHSRP KIAA0232 KIAA0319 KIAA0319L KIAA0513 KIAA0586 KIAA0753 KIAA0825 KIAA1143 KIAA1191 KIAA1328 KIAA1586 KIAA1614 KIAA1671 KIAA1958 KIAA2013 KICS2 KIDINS220 KIF12 KIF13A
KIF13B KIF14 KIF15 KIF16B KIF17 KIF18B KIF1B KIF20A KIF20B KIF21A KIF22 KIF23 KIF23-AS1 KIF27 KIF2A KIF2C KIF3A KIF3B KIF3C KIF5B KIF6 KIF9 KIFBP KIFC1 KIFC2
KIFC3 KIN KISS1R KIZ KLC1 KLC2 KLC4 KLF11 KLF16 KLF3 KLF6 KLF7 KLHDC1 KLHDC10 KLHDC2 KLHDC3 KLHDC4 KLHDC7A KLHDC9 KLHL11 KLHL12 KLHL17 KLHL18 KLHL20 KLHL21
KLHL22 KLHL24 KLHL27 KLHL36 KLHL42 KLHL7 KLLN KLRG1 KMO KMT2A KMT2B KMT2C KMT2D KMT2E KMT5A KMT5B KNL1 KNOP1 KNSTRN KNTC1 KPNA1 KPNA2 KPNA3 KPNA4 KPNA5
KPNA6 KPNA7 KPNB1 KPNB1-DT KPTN KRABD2 KRABD3 KRABD4 KRABD5 KRAS KRCC1 KREMEN1 KRI1 KRIT1 KRR1 KRT10 KRT10-AS1 KRT18 KRT19P2 KRT8 KRTAP5-14P KRTCAP2 KRTDAP KSR1 KTN1
KTN1-AS1 KXD1 KYAT1 L2HGDH L3HYPDH L3MBTL1 L3MBTL2 L3MBTL3 L3MBTL4 LACC1 LACTB2 LACTB2-AS1 LAD1 LAMB1 LAMB2 LAMB4 LAMC1 LAMP1 LAMP2 LAMTOR1 LAMTOR2 LAMTOR3 LAMTOR4 LAMTOR5 LAMTOR5-AS1
LANCL1 LANCL2 LAP3 LARGE1 LARGE1-AS1 LARGE2 LARP1 LARP1B LARP4 LARP4B LARP7 LARS1 LARS2 LASP1 LATS1 LATS2 LBH LBHD1 LBR LBX2 LBX2-AS1 LCA5 LCA5L LCAT LCLAT1
LCMT1 LCMT1-AS1 LCMT2 LCN2 LCN8 LCORL LCT-AS1 LDAF1 LDAH LDHA LDHD LDLR LEFTY1 LEMD2 LEMD3 LENG8 LENG8-AS1 LENG9 LEPR LEPROT LEPROTL1 LETM1 LETM2 LGALS1 LGALS3BP
LGALS8 LGMN LGR4 LGR4-AS1 LGR5 LHFPL2 LHX3 LHX6 LIAS LIF-AS2 LIFR LIFR-AS1 LIG1 LIG3 LIG4 LIMA1 LIMD1 LIMD2 LIME1 LIMK2 LIMS1 LIMS2 LIN28B LIN28B-AS1 LIN37
LIN54 LIN7C LIN9 LINC-PINT LINC00112 LINC00240 LINC00254 LINC00355 LINC00467 LINC00479 LINC00601 LINC00612 LINC00620 LINC00662 LINC00667 LINC00680 LINC00836 LINC00847 LINC00853 LINC00857 LINC00869 LINC00881 LINC00886 LINC00910 LINC00921
LINC00933 LINC00957 LINC01003 LINC01010 LINC01022 LINC01089 LINC01098 LINC01101 LINC01124 LINC01128 LINC01132 LINC01134 LINC01143 LINC01145 LINC01149 LINC01159 LINC01191 LINC01229 LINC01234 LINC01273 LINC01275 LINC01278 LINC01285 LINC01409 LINC01426
LINC01431 LINC01460 LINC01465 LINC01503 LINC01547 LINC01558 LINC01567 LINC01569 LINC01600 LINC01607 LINC01623 LINC01635 LINC01703 LINC01711 LINC01730 LINC01770 LINC01775 LINC01816 LINC01844 LINC01852 LINC01876 LINC01960 LINC01962 LINC01970 LINC01979
LINC02008 LINC02028 LINC02029 LINC02139 LINC02166 LINC02168 LINC02175 LINC02202 LINC02265 LINC02280 LINC02288 LINC02352 LINC02356 LINC02461 LINC02482 LINC02487 LINC02569 LINC02577 LINC02590 LINC02593 LINC02609 LINC02614 LINC02684 LINC02709 LINC02722
LINC02739 LINC02747 LINC02762 LINC02766 LINC02777 LINC02798 LINC02815 LINC02846 LINC02870 LINC02897 LINC02936 LINC02980 LINC02981 LINC02983 LINC02985 LINC02987 LINC03057 LINC03064 LINC03065 LINC03100 LINC03143 LINGO1-AS2 LIPE LIPT1 LIPT2
LITAF LITAFD LITATS1 LIX1L LIX1L-AS1 LLGL2 LMAN1 LMAN2 LMBR1 LMBR1L LMCD1 LMF1 LMF2 LMNA LMNB1 LMNB1-DT LMNB2 LMNTD2 LMNTD2-AS1 LMO4 LMO7 LMTK1 LMTK2 LNC-LBCS LNCATV
LNCOC1 LNP1 LNPEP LNPK LOC100128079 LOC100128362 LOC100130602 LOC100130612 LOC100131496 LOC100287808 LOC100288637 LOC100289230 LOC100420127 LOC100422399 LOC100505942 LOC100505985 LOC100507053 LOC100507250 LOC100652758 LOC100996437 LOC100996660 LOC101926907 LOC101927259 LOC101927344 LOC101927572
LOC101927609 LOC101927687 LOC101927702 LOC101927793 LOC101927993 LOC101928053 LOC101928450 LOC101928881 LOC101929270 LOC101929408 LOC101929566 LOC101929609 LOC101929698 LOC102723324 LOC102723971 LOC102724220 LOC102724710 LOC105369147 LOC105369167 LOC105369885 LOC105370047 LOC105370103 LOC105370409 LOC105370455 LOC105370532
LOC105370792 LOC105370921 LOC105371062 LOC105371240 LOC105371789 LOC105371824 LOC105372165 LOC105372295 LOC105372430 LOC105372480 LOC105372705 LOC105372738 LOC105372988 LOC105373974 LOC105374308 LOC105374796 LOC105377134 LOC105377155 LOC105377261 LOC105377329 LOC107984948 LOC107985532 LOC107986277 LOC112267969 LOC115308161
LOC122526780 LOC124900179 LOC124900193 LOC124900217 LOC124900275 LOC124900291 LOC124900306 LOC124900329 LOC124900339 LOC124900372 LOC124900375 LOC124900380 LOC124900430 LOC124901355 LOC124902108 LOC124902280 LOC124902769 LOC124902860 LOC124903031 LOC124903257 LOC124903567 LOC124903629 LOC124903670 LOC124903852 LOC124904039
LOC124904048 LOC124904072 LOC124904154 LOC124904411 LOC124904522 LOC124904695 LOC124904769 LOC124904795 LOC124904890 LOC124904917 LOC124905119 LOC124906339 LOC124906712 LOC124907725 LOC124907978 LOC127814295 LOC284788 LOC388282 LOC730098 LOH12CR2 LONP1 LONP2 LONRF1 LONRF3 LOX
LOXL3 LPCAT2 LPCAT3 LPCAT4 LPGAT1 LPGAT1-AS1 LPIN1 LPIN2 LPIN3 LPP LPP-AS2 LPXN LRBA LRCH3 LRGUK LRIG2 LRIG2-DT LRMDA LRP1 LRP10 LRP11 LRP12 LRP2BP LRP4-AS1 LRP5
LRP6 LRP8 LRPAP1 LRPPRC LRR1 LRRC1 LRRC14 LRRC2 LRRC23 LRRC24 LRRC28 LRRC36 LRRC37A3 LRRC37A5P LRRC37A6P LRRC37B LRRC40 LRRC41 LRRC42 LRRC45 LRRC46 LRRC47 LRRC51 LRRC56 LRRC57
LRRC59 LRRC61 LRRC71 LRRC74B LRRC75B LRRC8A LRRC8B LRRC8D LRRCC1 LRRD1 LRRFIP2 LRRIQ3 LRSAM1 LRWD1 LSG1 LSM1 LSM11 LSM12 LSM14A LSM14B LSM2 LSM3 LSM4 LSM5 LSM6
LSM7 LSM8 LSR LSS LTA4H LTAP1 LTB4R LTB4R2 LTBP1 LTBP2 LTBP3 LTBP4 LTBR LTN1 LTO1 LTV1 LUC7L LUC7L2 LUC7L3 LURAP1 LURAP1L LY6E LY6G5C LYAR LYL1
LYN LYNX1 LYPD5 LYPLA1 LYPLA2 LYPLAL1 LYPLAL1-DT LYRM1 LYRM2 LYRM4 LYRM7 LYSET LYSMD1 LYSMD3 LYSMD4 LYZ LZIC LZTFL1 LZTR1 LZTS2 LZTS3 M6PR MACF1 MACIR MACO1
MACROD1 MACROH2A1 MACROH2A2 MAD1L1 MAD2L1 MAD2L1BP MAD2L2 MADCAM1 MADD MAEA MAF MAF1 MAFA MAFF MAFG MAFK MAFTRR MAGED2 MAGEF1 MAGI1 MAGI2 MAGI2-AS3 MAGI3 MAGIX MAGOH
MAGOH-DT MAGOHB MAHAC MAIP1 MAK MAK16 MALAT1 MALSU1 MALT1 MAMDC4 MAML1 MAML3 MAN1A1 MAN1A2 MAN1B1 MAN2A2 MAN2B2 MAN2C1 MANBA MANBAL MANF MAP1LC3A MAP2K1 MAP2K2 MAP2K3
MAP2K5 MAP2K5-DT MAP2K7 MAP3K1 MAP3K10 MAP3K11 MAP3K12 MAP3K14 MAP3K2 MAP3K3 MAP3K4 MAP3K5 MAP3K8 MAP4 MAP4K1 MAP4K3 MAP4K3-DT MAP4K4 MAP4K5 MAP7-AS1 MAP7D1 MAPDA MAPK1 MAPK11 MAPK12
MAPK13 MAPK14 MAPK1IP1L MAPK3 MAPK6 MAPK6-DT MAPK7 MAPK8 MAPK8IP2 MAPK8IP3 MAPK9 MAPK9-DT MAPKAP1 MAPKAPK3 MAPKAPK5 MAPKAPK5-AS1 MAPKBP1 MAPRE2 MAPT MAPT-IT1 MARCHF10 MARCHF2 MARCHF3 MARCHF4 MARCHF5
MARCHF6 MARCHF6-DT MARCHF7 MARCHF8 MARCHF9 MARCKS MARCKSL1 MARF1 MARK2 MARK4 MARS1 MARVELD2 MASCRNA MASP2 MAST1 MAST3 MAST4 MASTL MAT1A MAT2A MAT2B MATCAP1 MATCAP2 MATN1-AS1 MATR3
MAU2 MAVS MAZ MBD2 MBD3 MBD3L1 MBD4 MBD5 MBD6 MBIP MBLAC2 MBNL1 MBNL1-AS1 MBOAT1 MBOAT7 MBTD1 MBTPS1 MBTPS2 MC1R MCAM MCAT MCC MCCC1 MCEE MCF2L
MCF2L2 MCFD2 MCHR1 MCL1 MCM10 MCM2 MCM3 MCM3AP MCM3AP-AS1 MCM4 MCM5 MCM6 MCM7 MCM8 MCM8-AS1 MCM9 MCMBP MCOLN1 MCPH1 MCPH1-DT MCRIP2 MCRS1 MCTS1 MCTS2 MCU
MDC1 MDGA1 MDH1B MDH2 MDK MDM2 MDM4 MDN1 MDP1 MEA1 MEAF6 MEAK7 MECP2 MECR MED1 MED10 MED11 MED13 MED14 MED15 MED16 MED17 MED18 MED19 MED22
MED23 MED24 MED25 MED26 MED28 MED28-DT MED29 MED31 MED4 MED7 MED8 MEF2A MEF2C MEF2C-AS1 MEF2C-AS2 MEF2D MEGF8 MEGF9 MEIOB MEIS1 MEIS2 MELTF MELTF-AS1 MEMO1 MEN1
MEPCE MERTK MESD MESP1 MEST METAP1 METAP1D METAP2 Metazoa_SRP METTL1 METTL13 METTL15 METTL16 METTL17 METTL18 METTL21A METTL22 METTL23 METTL25 METTL25B METTL26 METTL27 METTL2A METTL2B METTL4
METTL5 METTL6 METTL8 METTL9 MEX3A MEX3C MFAP3 MFF MFF-DT MFGE8 MFN1 MFN2 MFSD1 MFSD11 MFSD12 MFSD2B MFSD8 MGA MGAT1 MGAT2 MGAT4A MGAT4B MGC12916 MGME1 MGRN1
MGST2 MGST3 MHENCR MIA2 MIA2-AS1 MIA3 MIATNB MIB1 MIB2 MICA MICAL3 MICALL1 MICALL2 MICB MICOS10 MICOS10-DT MICOS13 MICU2 MICU3 MID1IP1 MIDEAS MIDEAS-AS1 MIDN MIEF1 MIEF2
MIEN1 MIER1 MIF MIF4GD MIF4GD-DT MIGA1 MIIP MILIP MIMS2 MIMT1 MINCR MINDY1 MINDY2 MINDY2-DT MINDY3 MINPP1 MIOS MIPEPP3 MIPOL1 MIR1-1HG MIR100HG MIR1289-1 MIR1302-3 MIR138-1 MIR142HG
MIR145 MIR148A MIR150 MIR153-1 MIR1538 MIR17HG MIR1915 MIR1915HG MIR193B MIR193BHG MIR194-2HG MIR2113HG MIR22HG MIR301B MIR3124 MIR3142HG MIR3143 MIR3153 MIR3155A MIR3189 MIR3190 MIR3195 MIR3199-2 MIR320A MIR345
MIR3613 MIR3622B MIR3649 MIR3651 MIR3659HG MIR3661 MIR3678 MIR3680-1 MIR375 MIR378A MIR3913-1 MIR3936HG MIR3939 MIR425 MIR4258 MIR4309 MIR4429 MIR4434 MIR4437 MIR4448 MIR4449 MIR4453HG MIR4479 MIR4505 MIR4512
MIR4515 MIR4518 MIR4519 MIR4521 MIR4522 MIR4525 MIR4530 MIR4638 MIR4646 MIR4664 MIR4672 MIR4674 MIR4692 MIR4727 MIR4729 MIR4734 MIR4736 MIR4740 MIR4754 MIR4757 MIR4999 MIR499B MIR5087 MIR5088 MIR5091
MIR5093 MIR5188 MIR548AL MIR548AS MIR548AW MIR548H2 MIR5588 MIR5695 MIR5696 MIR5707 MIR5708 MIR5787 MIR618 MIR6720 MIR6737 MIR6754 MIR6781 MIR6790 MIR6815 MIR6821 MIR6833 MIR6853 MIR6864 MIR6865 MIR7-3
MIR7-3HG MIR7111 MIR7155 MIR760 MIR762HG MIR7845 MIR7974 MIR9-1HG MIR9-3HG MIR933 MIRLET7I MIS12 MIS18BP1 MISFA MISO1 MISP3 MITD1 MIX23 MKKS MKLN1 MKNK2 MKRN1 MKRN2 MKRN3 MKS1
MLEC MLF2 MLH1 MLH3 MLLT1 MLLT10 MLLT3 MLLT6 MLNR MLST8 MLX MLXIP MLXIPL MMAB MMACHC MMP11 MMP15 MMP24OS MMS19 MMS22L MMUT MNAT1 MND1 MNMIP1 MNT
MNX1 MOB1B MOB3A MOB4 MOCS1 MOCS2 MOCS2-DT MOGAT1 MOGAT2 MOGS MOK MON1A MON1B MON2 MORC2 MORC3 MORF4L1 MORF4L2 MORN1 MORN4 MORN5 MOSMO MOSPD3 MOV10 MOV10L1
MPC1 MPC2 MPDU1 MPDU1-AS1 MPG MPHOSPH10 MPHOSPH6 MPHOSPH8 MPHOSPH9 MPI MPIG6B MPLKIP MPND MPP1 MPPE1 MPST MPV17 MPV17L MPV17L2 MPZL1 MRE11 MRFAP1 MRFAP1L2 MRGBP MRI1
MRM1 MRM2 MRNIP MRNIP-DT MRO MROH1 MROH8 MRPL1 MRPL10 MRPL11 MRPL12 MRPL15 MRPL16 MRPL17 MRPL18 MRPL19 MRPL2 MRPL20 MRPL20-AS1 MRPL21 MRPL22 MRPL24 MRPL27 MRPL28 MRPL3
MRPL30 MRPL33 MRPL34 MRPL35 MRPL36 MRPL38 MRPL39 MRPL4 MRPL40 MRPL42 MRPL43 MRPL44 MRPL46 MRPL47 MRPL49 MRPL50 MRPL51 MRPL52 MRPL53 MRPL54 MRPL55 MRPL57 MRPL58 MRPL9 MRPS10
MRPS11 MRPS14 MRPS16 MRPS17 MRPS18B MRPS18C MRPS2 MRPS21 MRPS22 MRPS23 MRPS24 MRPS25 MRPS26 MRPS27 MRPS28 MRPS30 MRPS30-DT MRPS31 MRPS31P5 MRPS33 MRPS34 MRPS35 MRPS5 MRPS6 MRPS9
MRRF MRS2 MRTFA MRTFB MRTO4 MSANTD2 MSANTD2-AS1 MSH3 MSH4 MSH5 MSH5-SAPCD1 MSH6 MSI2 MSL1 MSL2 MSL3 MSRB1 MST1 MST1L MSTO1 MT-ATP6 MT-ATP8 MT-CO2 MT-TD MT-TK
MT-TS1 MT1E MT1F MT1G MT2A MTA1 MTA2 MTA3 MTAP MTARC1 MTARC2 MTCH1 MTCH2 MTCL2 MTCP1 MTDH MTERF1 MTERF2 MTERF3 MTERF4 MTF1 MTF2 MTFMT MTFP1 MTFR1L
MTFR2 MTG1 MTG2 MTHFD1 MTHFD1L MTHFD2 MTHFD2L MTHFS MTHFSD MTIF2 MTIF3 MTMR10 MTMR14 MTMR2 MTMR3 MTMR4 MTMR9 MTMR9LP MTNAP1 MTO1 MTOR MTPAP MTPN MTR MTRES1
MTREX MTRF1 MTRFR MTRR MTSS1 MTSS2 MTTP MTUS1 MTUS1-DT MTX1 MTX2 MUC1 MUL1 MUS81 MUTYH MVB12A MVB12B MVD MVK MVP MX2 MXD1 MXD3 MXD4 MXI1
MXRA7 MXRA8 MYADM MYBL1 MYBL2 MYBPC1 MYC MYCBP2 MYCBP2-AS1 MYCBPAP MYCL MYCN MYD88 MYDGF MYL12-AS1 MYL12A MYL12B MYL5 MYL6 MYL6B MYL6B-AS1 MYLIP MYLK MYNN MYO10
MYO15B MYO18A MYO19 MYO1B MYO1D MYO3B-AS1 MYO6 MYO7A MYO9A MYO9B MYOM1 MYOM3 MYORG MYPOP MYRF MZF1 MZT2A MZT2B N4BP1 N4BP2 N4BP2L1 N4BP2L2 NAA15 NAA16 NAA20
NAA30 NAA38 NAA40 NAA50 NAA60 NAA80 NAAA NAB1 NAB2 NABP1 NABP2 NACA NACA4P NACC2 NADK NADK2 NAE1 NAF1 NAGA NAGK NAGLU NAGPA NAGPA-AS1 NALF1 NAMPT
NAMPT-AS1 NANOGP3 NANOS1 NANP NANS NAP1L4 NAPA NAPB NAPEPLD NAPG NARF NARF-AS2 NARS1 NASP NAT10 NAT9 NAV2 NAV2-AS3 NAXD NAXE NBAS NBEAL1 NBEAL2 NBN NBPF1
NBPF12 NBPF19 NBPF25P NBPF26 NBR1 NCAM1 NCAM1-AS2 NCAPD2 NCAPD3 NCAPG NCAPG2 NCAPH NCAPH2 NCBP1 NCBP2 NCBP2AS2 NCBP3 NCDN NCEH1 NCK1 NCK1-DT NCKAP1 NCKAP5L NCKIPSD NCLN
NCMAP NCOA1 NCOA2 NCOA3 NCOA4 NCOA5 NCOA6 NCOA7 NCOR1 NCOR2 NCR3LG1 NCSTN NDC1 NDC80 NDE1 NDFIP1 NDFIP2-AS1 NDOR1 NDRG1 NDRG2 NDRG3 NDRG4 NDST1 NDUFA10 NDUFA11
NDUFA12 NDUFA13 NDUFA2 NDUFA3 NDUFA5 NDUFA6 NDUFA6-DT NDUFA7 NDUFA9 NDUFAB1 NDUFAF1 NDUFAF2 NDUFAF3 NDUFAF4 NDUFAF5 NDUFAF6 NDUFAF7 NDUFAF8 NDUFB1 NDUFB10 NDUFB2 NDUFB2-AS1 NDUFB3 NDUFB5 NDUFB6
NDUFB7 NDUFB8 NDUFB9 NDUFC1 NDUFC2 NDUFC2-KCTD14 NDUFS1 NDUFS3 NDUFS4 NDUFS5 NDUFS7 NDUFV1 NDUFV1-DT NDUFV2 NDUFV2-AS1 NDUFV3 NEAT1 NECAB2 NECAB3 NECAP1 NECAP2 NECTIN1 NECTIN2 NECTIN3 NEDD1
NEDD4 NEDD4L NEDD8 NEDD8-MDP1 NEDD9 NEIL1 NEIL2 NEIL3 NEK1 NEK11 NEK2 NEK2-DT NEK4 NEK5 NEK6 NEK8 NEK9 NELFA NELFB NELFCD NELFE NEMF NEMP1 NEMP2 NEMP2-DT
NEPRO-AS1 NES NET1 NEU1 NEU3 NEU4 NEURL2 NEURL3 NEURL4 NF2 NFAT5 NFATC2 NFATC2IP NFATC3 NFATC4 NFE2L1 NFE2L1-DT NFE2L2 NFIA NFIB NFIC NFIL3 NFIX NFKB1 NFKB2
NFKBIA NFKBIB NFKBID NFKBIE NFKBIL1 NFKBIZ NFS1 NFU1 NFX1 NFXL1 NFYA NFYB NFYC NGEF NGLY1 NHEJ1 NHERF1 NHERF2 NHLRC1 NHLRC2 NHLRC3 NHLRC4 NHP2 NHSL1 NIBAN2
NIBAN3 NICN1 NICOL1 NID1 NIFK NIFK-AS1 NINJ1 NINL NIP7 NIPA1 NIPA2 NIPAL1 NIPAL2 NIPBL NIPSNAP1 NIPSNAP2 NIPSNAP3B NISCH NIT1 NIT2 NKAIN1 NKAIN4 NKAPD1 NKAPP1 NKD1
NKIRAS1 NKIRAS2 NKPD1 NKTR NLE1 NLGN2 NLK NLN NLRC4 NLRX1 NMB NMD3 NME1 NME1-NME2 NME4 NME6 NMNAT1 NMNAT3 NMRAL1 NMRAL2P NMRK1 NMT1 NMT2 NMU NNT
NOA1 NOAZFP NOB1 NOC2L NOC2LP1 NOC4L NOCT NOD1 NOD2 NOL10 NOL11 NOL12 NOL3 NOL4 NOL4L NOL7 NOL8 NOL9 NOM1 NOP10 NOP14 NOP16 NOP2 NOP53 NOP56
NOP58 NOP9 NOS3 NOSIP NOTCH1 NOTCH2P1 NOTCH4 NOTUM NOVA1 NOX5 NOXA1 NOXO1 NPAS1 NPAS2 NPAT NPB NPC1 NPDC1 NPHP1 NPHP3 NPHP3-ACAD11 NPHP3-AS1 NPHP4 NPL NPLOC4
NPM1 NPM3 NPRL3 NPTX1 NPW NQO1 NQO1-DT NQO2 NQO2-AS1 NR0B2 NR1D1 NR1D2 NR1H2 NR1H3 NR2C1 NR2C2 NR2F1 NR2F1-AS1 NR2F2 NR2F6 NR3C1 NR4A1 NR4A2 NR5A1 NR6A1
NRARP NRAS NRAV NRBP1 NRDC NRDE2 NRF1 NRG2 NRIP1 NRIP3 NRIP3-DT NRL NRM NRN1L NRP1 NRSN2 NRSN2-AS1 NRTN NSA2 NSD1 NSD2 NSD3 NSFL1C NSG2 NSL1
NSMAF NSMCE1 NSMCE1-DT NSMCE3 NSMCE4A NSMF NSRP1 NSUN2 NSUN3 NSUN4 NSUN5 NSUN6 NT5C NT5C3A NT5C3B NT5DC2 NTAN1 NTAQ1 NTHL1 NTMT1 NTN4 NTPCR NTRK1 NUAK2 NUB1
NUBP2 NUBPL NUCB2 NUCLEOLIN NUDCD2 NUDCD3 NUDT1 NUDT15 NUDT16L1 NUDT17 NUDT18 NUDT19 NUDT22 NUDT3 NUDT4 NUDT5 NUDT6 NUDT8 NUF2 NUFIP2 NUMA1 NUMBL NUP107 NUP133 NUP153
NUP155 NUP188 NUP205 NUP210 NUP214 NUP37 NUP42 NUP43 NUP50 NUP50-DT NUP54 NUP85 NUP88 NUP98 NUPR1 NUS1 NUSAP1 NUTF2 NUTM1 NXF1 NXN NXPE3 NXPH3 NYAP1 NYNRIN
OAF OARD1 OAZ1 OAZ2 OAZ3 OBSCN-AS1 OBSL1 OCEL1 OCIAD1 OCLN OCRL ODAD1 ODAD3 ODC1 ODF2 ODR4 OFD1 OGDH OGDHL OGFOD1 OGFOD2 OGFOD3 OGFR OGFR-AS1 OGG1
OGT OIP5 OIP5-AS1 OLA1 OLFM1 OLFM2 OPA1 OPA3 OPHN1 OPLAH OPN3 OPRL1 OR7E14P OR7G3 OR8G1 ORAI1 ORAI3 ORC1 ORC3 ORC4 ORC5 ORC6 ORMDL1 ORMDL2 ORMDL3
OSBP2 OSBPL11 OSBPL3 OSBPL6 OSBPL7 OSBPL8 OSBPL9 OSCAR OSCP1 OSER1 OSER1-DT OSGEP OSGEPL1 OSGIN1 OSGIN2 OSMR OSR1 OSR2 OST4 OSTC OSTF1 OTOP2 OTUB1 OTUB2 OTUD3
OTUD4 OTUD5 OTUD6B OTUD6B-AS1 OTUD7B OTULIN OTULIN-DT OTX1 OVCA2 OXCT1 OXLD1 OXNAD1 OXR1 OXSM OXSR1 P2RX4 P2RX6 P2RY6 P3H1 P3H2 P3H2-AS1 P3H3 P3H4 P4HA1 P4HA2
P4HB P4HTM PAAF1 PABPC1 PABPC1L PABPC4 PABPN1 PACRG PACRG-AS1 PACRGL PACS1 PACSIN2 PACSIN3 PAF1 PAFAH1B1 PAFAH1B2 PAFAH1B3 PAFAH2 PAH PAICS PAIP1 PAIP2 PAK1 PAK2 PAK4
PALB2 PALM PALMD PAM PAM16 PAN2 PANK1 PANK1-AS1 PANK2 PANK3 PANO1 PANX1 PAPOLA PAPSS1 PAQR4 PAQR7 PARAIL PARD6A PARD6B PARG PARK7 PARL PARN PARP1 PARP10
PARP11 PARP12 PARP16 PARP2 PARP3 PARP8 PARPBP PARS2 PATL1 PATL2 PATZ1 PAWR PAWRP1 PAX6 PAXBP1 PAXBP1-AS1 PAXIP1 PAXIP1-DT PBK PBLD PBRM1 PBX1 PBX2 PBX3 PC
PCAT7 PCBD1 PCBD2 PCBP1 PCBP1-AS1 PCBP2 PCBP4 PCCA PCCB PCDH1 PCDH9 PCDHB16 PCDHB2 PCED1A PCF11 PCGF1 PCGF2 PCGF3-AS1 PCGF5 PCID2 PCIF1 PCK1 PCK2 PCLAF PCM1
PCMT1 PCMTD1 PCMTD2 PCNA PCNP PCNT PCNX1 PCOLCE PCOLCE-AS1 PCSK1 PCSK4 PCSK5 PCTP PCYOX1 PCYT1A PDAP1 PDCD1 PDCD10 PDCD11 PDCD2 PDCD2L PDCD4 PDCD5 PDCD6 PDCD6IP
PDCD6IPP2 PDCL2 PDCL3 PDE2A PDE2A-AS1 PDE3B PDE4A PDE4C PDE4D PDE4D-AS1 PDE4DIP PDE5A PDE6D PDE7A PDE7B-AS1 PDE8A PDE9A PDF PDGFA PDGFA-DT PDGFB PDGFC PDGFRA PDGFRB PDHA1
PDHB PDHX PDIA3 PDIA4 PDIA5 PDIA6 PDIK1L PDK1 PDK2 PDLIM1 PDLIM2 PDLIM3 PDLIM5 PDLIM7 PDP2 PDPR PDRG1 PDS5A PDSS1 PDSS2 PDXDC1 PDXDC2P PDXDC2P-NPIPB14P PDXK PDXP
PDXP-DT PDYN-AS1 PDZD7 PDZD8 PDZD9 PEAK1 PEBP1 PECAM1 PECR PEDS1 PEDS1-UBE2V1 PEF1 PEG3 PELATON PELI1 PELI3 PELO PELO-AS1 PELP1 PELP1-DT PEMT PEPD PER1 PER2 PERP
PET100 PET117 PEX1 PEX10 PEX12 PEX14 PEX16 PEX2 PEX26 PEX3 PEX39 PEX6 PFAS PFDN1 PFDN2 PFDN4 PFDN5 PFDN6 PFKFB2 PFKFB3 PFKFB3-AS1 PFKFB4 PFKM PFKP PFN1
PFN2 PGAM5 PGAP1 PGAP2 PGAP6 PGBD1 PGBD2 PGBD5 PGC PGCKA1 PGD PGF PGGT1B PGK1 PGLS PGLS-DT PGLYRP2 PGM1 PGM2 PGM2L1 PGM3 PGP PGPEP1 PGRMC2 PGS1
PHACTR2 PHACTR4 PHAF1 PHAX PHB1 PHB2 PHC1 PHC2 PHETA1 PHF1 PHF10 PHF11 PHF12 PHF13 PHF14 PHF19 PHF20 PHF21A PHF23 PHF3 PHF5A PHF6 PHF7 PHF8 PHIP
PHKB PHKG2 PHLDA1 PHLDA1-AS1 PHLDA2 PHLDB1 PHLDB2 PHLPP2 PHOSPHO1 PHOSPHO2 PHPT1 PHRF1 PHTF1 PHTF2 PHYH PHYHIPL PHYKPL PI4KA PI4KB PIAS1 PIAS3 PIAS4 PICALM PIDD1 PIERCE1
PIERCE2 PIEZO1 PIF1 PIGC PIGG PIGH PIGK PIGL PIGM PIGN PIGO PIGO-AS1 PIGP PIGQ PIGS PIGT PIGU PIGV PIGW PIGX PIGZ PIH1D1 PIH1D2 PIK3C2A PIK3C2B
PIK3CB PIK3IP1 PIK3R1 PIK3R2 PIK3R3 PIK3R4 PIKFYVE PIM1 PIM2 PIM3 PIMREG PIN1 PIN1-DT PINX1 PIP4K2B PIP4K2C PIP4P1 PIP4P2 PIP5K1A PIP5K1B PIP5KL1 PIPOX PISD PITHD1 PITPNA
PITPNA-AS1 PITPNB PITPNC1 PITPNM2 PITRM1 PITX1 PITX1-AS1 PITX3 PIWIL4 PJA2 PJVK PKD1L2 PKD2L2 PKDCC PKHD1L1 PKIB PKIG PKLR PKM PKMYT1 PKN2 PKN3 PKNOX1 PKP2 PKP4
PKP4-AS1 PLA2G12A PLA2G15 PLA2G4C PLA2G4E-AS1 PLA2G6 PLAG1 PLAGL1 PLAGL2 PLAT PLAUR PLCB2 PLCB3 PLCB4 PLCD1 PLCD3 PLCG1 PLCG1-AS1 PLCH1 PLCXD1 PLCXD2 PLD1 PLD3 PLD6 PLEC
PLEKHA2 PLEKHA3 PLEKHA6 PLEKHA7 PLEKHA8 PLEKHA8P1 PLEKHB1 PLEKHF2 PLEKHG2 PLEKHG3 PLEKHG4 PLEKHG5 PLEKHG6 PLEKHH1 PLEKHH2 PLEKHH3 PLEKHJ1 PLEKHM1P1 PLEKHM3 PLGRKT PLIN2 PLIN3 PLIN5 PLK1 PLK3
PLK4 PLLP PLOD1 PLOD2 PLOD3 PLPBP PLPP5 PLPP7 PLS1 PLSCR1 PLSCR3 PLTP PLXDC1 PLXNB1 PLXNB3 PLXND1 PMAIP1 PMM1 PMPCA PMPCB PMS1 PMS2P3 PMS2P4 PMVK PNCK
PNISR PNKD PNKP PNMT PNN PNO1 PNP PNPLA2 PNPLA6 PNPLA7 PNPO PNPT1 PNRC1 PNRC1-DT PNRC2 POC1A POC5 PODXL PODXL2 POFUT1 POFUT2 POFUT3 POFUT4 POGK POGLUT1
POGLUT2 POGLUT3 POGZ POLA1 POLB POLD1 POLD3 POLD4 POLDIP2 POLDIP3 POLE POLE2 POLE3 POLE4 POLG POLG-DT POLG2 POLH POLI POLK POLM POLN POLQ POLR1A POLR1C
POLR1E POLR1F POLR1G POLR1H POLR1HASP POLR2B POLR2C POLR2D POLR2E POLR2F POLR2G POLR2H POLR2I POLR2J4 POLR2K POLR2L POLR2M POLR3B POLR3C POLR3D POLR3E POLR3G POLR3GL POLR3K POM121
POM121C POM121L2 POMGNT1 POMGNT2 POMK POMP POMT1 POMT2 PON2 POP4 POP5 POR POT1 POU2AF3 POU2F1 POU3F1 PPA2 PPARA PPARG PPAT PPCDC PPCS PPDPF PPFIA1 PPFIA3
PPFIBP1 PPFIBP2 PPHLN1 PPIA PPIAP81 PPIB PPIC PPID PPIE PPIF PPIG PPIH PPIL4 PPIL6 PPIP5K2 PPL PPM1A PPM1B PPM1D PPM1F PPM1G PPM1H PPM1J PPM1L PPM1N
PPME1 PPOX PPP1CA PPP1CB PPP1CC PPP1R11 PPP1R12A PPP1R12B PPP1R12C PPP1R13B PPP1R13L PPP1R14B PPP1R14B-AS1 PPP1R15B PPP1R16A PPP1R16B PPP1R18 PPP1R2 PPP1R21 PPP1R26 PPP1R35 PPP1R35-AS1 PPP1R37 PPP1R3B PPP1R3C
PPP1R3D PPP1R3E PPP1R3G PPP1R8 PPP1R9A PPP1R9B PPP2CA PPP2CB PPP2R1A PPP2R1B PPP2R2A PPP2R3B PPP2R3C PPP2R5A PPP2R5B PPP2R5C PPP2R5D PPP2R5E PPP3CA PPP3CA-DT PPP3CB-AS1 PPP3CC PPP3R1 PPP4C PPP4R1
PPP4R2 PPP4R3A PPP4R3B PPP4R3B-DT PPP5D1P PPP6C PPP6R1 PPP6R2 PPP6R3 PPRC1 PPT1 PPT2 PPT2-EGFL8 PQBP1 PRADC1 PRAG1 PRAME PRAME-AS PRANCR PRAP1 PRC1 PRCC PRCD PRCP PRDM1
PRDM10 PRDM10-DT PRDM11 PRDM15 PRDM16 PRDM2 PRDM5 PRDM6 PRDX1 PRDX2 PRDX5 PRDX6 PREB PRECSIT PRELID1 PRELID2 PRELID3A PREP PREPL PREX1 PRICKLE3 PRIM1 PRIM2 PRIMPOL PRKAA1
PRKAA2 PRKAB1 PRKAB2 PRKACB PRKAG1 PRKAG2 PRKAR1A PRKAR2A PRKAR2A-AS1 PRKAR2B PRKCB PRKCD PRKCE PRKCH PRKCI PRKCQ PRKCQ-AS1 PRKCSH PRKCZ PRKD2 PRKDC PRKG1-AS1 PRKRA PRKRIP1 PRM3
PRMT1 PRMT2 PRMT2IP PRMT3 PRMT5 PRMT5-DT PRMT6 PRMT7 PRMT9 PRNP PROC PROCA1 PROCR PRODHLP PROKR1 PRORP PRORSD1P PROSER1 PROSER2-AS1 PROSER3 PROX1 PROX1-AS1 PROZ PRP4K PRPF18
PRPF19 PRPF3 PRPF31 PRPF38B PRPF39-DT PRPF4 PRPF40A PRPF40B PRPF6 PRPF8 PRPS2 PRPSAP1 PRR11 PRR12 PRR13 PRR14 PRR14L PRR18 PRR3 PRR5 PRR7 PRRC1 PRRC2A PRRT1 PRRT2
PRRT3 PRRT3-AS1 PRSS21 PRSS23 PRSS27 PRSS36 PRSS48 PRUNE1 PRXL2A PRXL2B PRXL2C PSAP PSAT1 PSCA PSD3 PSD4 PSEN1 PSENEN PSIP1 PSKH1 PSMA1 PSMA2 PSMA3 PSMA3-AS1 PSMA5
PSMA6 PSMA7 PSMB10 PSMB2 PSMB3 PSMB4 PSMB6 PSMB7 PSMB8-AS1 PSMB9 PSMC2 PSMC3 PSMC3IP PSMC5 PSMD10 PSMD11 PSMD12 PSMD13 PSMD14 PSMD14-DT PSMD2 PSMD3 PSMD6 PSMD7 PSMD7-DT
PSMD8 PSME1 PSME2 PSME3 PSME3IP1 PSME4 PSMF1 PSMG1 PSMG2 PSMG3 PSMG3-AS1 PSMG4 PSORS1C1 PSPH PSRC1 PSTK PSTPIP1 PTAR1 PTBP1 PTBP3 PTCD1 PTCD2 PTCD3 PTCH1 PTCH2
PTDSS1 PTDSS2 PTEN PTER PTGDR2 PTGDS PTGER4 PTGES2 PTGES2-DT PTGES3 PTGES3L PTGES3L-AARSD1 PTGFRN PTGR1 PTGR2 PTGR3 PTK2 PTK2B PTK6 PTK7 PTMA PTMS PTOV1 PTOV1-AS1 PTP4A1
PTP4A2 PTPA PTPMT1 PTPN11 PTPN12 PTPN14 PTPN18 PTPN23 PTPN23-DT PTPN4 PTPN6 PTPN9 PTPRF PTPRG PTPRH PTPRK PTPRU PTRH1 PTRH2 PTRHD1 PTTG1 PTTG1IP PUF60 PUM1 PUM2
PURA PURB PURG PUS1 PUS10 PUS7 PUS7L PUSL1 PVALEF PVR PWP1 PWWP2A PWWP3A PXDC1 PXK PXMP2 PXN PXN-AS1 PXT1 PXYLP1 PYCARD PYCR1 PYCR2 PYCR3 PYGL
PYGO2 PYM1 PYROXD1 PYROXD2 PYURF QARS1 QDPR QKI QPCTL QPRT QRICH1 QRSL1 QSER1 QSOX1 QTGAL QTMAN QTRT1 QTRT2 R3HCC1 R3HCC1L R3HDM1 R3HDM2 R3HDM2-DT R3HDML R3HDML-AS1
RAB10 RAB11A RAB11B RAB11B-AS1 RAB11FIP1 RAB11FIP2 RAB11FIP3 RAB11FIP5 RAB14 RAB15 RAB17 RAB17-DT RAB18 RAB1A RAB20 RAB22A RAB23 RAB24 RAB26 RAB28 RAB2A RAB2B RAB30 RAB30-DT RAB31
RAB32 RAB33B RAB33B-AS1 RAB34 RAB35 RAB35-AS1 RAB36 RAB37 RAB3A RAB3D RAB3GAP2 RAB3IL1 RAB3IP RAB3IP-DT RAB40C RAB42 RAB4B RAB5A RAB5C RAB5IF RAB6A RAB7A RAB8A RAB8B RABEP2
RABEPK RABGAP1 RABGAP1L RABGAP1L-DT RABGEF1 RABGGTA RABGGTB RABL3 RABL6 RAC3 RACK1 RAD1 RAD17 RAD18 RAD21 RAD23A RAD23B RAD51 RAD51-AS1 RAD51AP1 RAD51AP2 RAD51B RAD51C RAD51D RAD52
RAD54L RAD9A RAD9B RAE1 RAF1 RAG1 RAI1-AS1 RALA RALB RALBP1 RALGAPA1 RALGAPA1P1 RALGAPA2 RALGAPB RALGDS RALGPS2 RALY RAMP1 RAMP2 RAMP2-AS1 RAN RANBP1 RANBP10 RANBP2 RANBP3
RANBP3-DT RANBP9 RANGAP1 RANGRF RAP1B RAP1GAP RAP1GDS1 RAP2A RAP2B RAP2C RAP2C-AS1 RAPGEF1 RAPGEF3 RAPGEF5 RAPGEF6 RAPGEFL1 RARA RARG RARS2 RASA1 RASA2 RASAL2 RASAL2-AS1 RASAL3 RASGEF1A
RASGRF1 RASGRP2 RASIP1 RASL10B RASL11A RASSF1 RASSF1-AS1 RASSF4 RASSF5 RASSF6 RAVER1 RAVER2 RB1CC1 RBAK RBAK-RBAKDN RBBP4 RBBP5 RBBP6 RBBP8 RBBP9 RBCK1 RBFA RBIS RBKS RBL1
RBL2 RBM12 RBM12B RBM12B-DT RBM14 RBM14-RBM4 RBM15 RBM15B RBM17 RBM18 RBM19 RBM22 RBM23 RBM25 RBM26 RBM26-AS1 RBM27 RBM27-POU4F3 RBM28 RBM3 RBM33 RBM33-DT RBM34 RBM38 RBM39
RBM4 RBM45 RBM47 RBM48 RBM4B RBM5 RBM6 RBM8A RBMS1 RBP1 RBP4 RBP5 RBPJ RBPJL RBPMS RBPMS-AS1 RBSN RC3H1 RC3H1-DT RC3H2 RCAN1 RCAN2 RCAN2-DT RCAN3 RCBTB2
RCC1 RCC2 RCCD1 RCE1 RCHY1 RCL1 RCN2 RCOR1 RCOR2 RCOR3 RDH10 RDH11 RDH13 RDH14 RDH5 RDM1 RDM1P5 RDX REC8 RECQL5 REEP3 REEP4 REEP5 REEP6 REL
REL-DT RELA RELB RELCH RELL1 RELL2 RELN RELT REM2 REPIN1 REPS1 RER1 RERE RESF1 REST RETREG2 RETREG3 RETSAT REV1 REV3L REX1BD REXO1 REXO2 REXO4 REXO5
